Organism: Danio rerio
Source: FishEnrichr library Phenotype GeneRIF Predicted zscore
Set type: genes predicted for the term from their co-expression with genes already linked to it

Genes (88):
kctd12.2, adcyap1b, gbp4, hsp70.3, tafazzin, drgx, slit1a, pth4, cdh4, smad9, fgf5, gnb5b, onecut1, ctnnb1, aicda, agrn, ifng1r, stmn4, slit2, sim1a, olfm1b, frem2b, pcdh15a, siah2l, ip6k2a,
tcf7l2, cxcr2, irx1b, cyp19a1a, mul2, rxfp1, celf2, otx1, opn4a, fgf1a, kctd12.1, gcgrb, zic3, lhx9, srfa, sema6a, lgr4, tgfbi, ntrk3a, fscn1a, fndc5b, zic2a, kcnip3b, hcrt, ndr2,
nsfa, id4, dixdc1a, rtn4r, npas4l, mtf1, galr2b, kidins220b, nr4a3, p2rx3a, atp6ap2, crmp1, hsp90aa1.2, sox17, npas4a, msi2b, zic4, camk2n1a, fgf23, foxo6b, znfl1, opn4xb, prox1a, kif5aa, spon1b,
cyp21a2, spred2b, zic1, tnni1a, ghsra, fzd9b, nr5a1a, cdk5r1b, kif1b, asic2, pcdh17, lef1, cnga2a

Gene set: interpeduncular nucleus tegmentum
